# ZNF397 (zinc finger protein 397)

Organism: Homo sapiens
Source: ChEA3 tissue library, breast
Content: genes co-expressed with the factor in samples of this tissue

Co-expressed genes (300):
SLC35E3, ZNF791, FAM221A, ZNF891, TSSC2, LINC02210, RP11-307A17.2, YIPF4, C2CD3, ZNF383, ZNF483, CFLAR, TSLIG3C, ZNF321P, SLC71A3P, TAF8, PLA2G4C, MTO1, RP11-551L14.4, RPS6KA5, AGO3, RNF207, HAMP, TCEANC2, STPG1,
LRRC57, CA5A, C2orf81, ZC3H8, ZBTB8B, GABPB2, METTL2B, CFAP97D1, ZNF506, PABIR3, CHST12, AP000347.2, AP006285.1, AP006285.2, ZNF814, ZNF546, TBC1D24, SAG, CD160, ZNF26, GTF2IRD2, LYRM7, METTL21A, ZNF445, RP11-111M22.2,
MSANTD1, ZNF562, HLA-DQA1, DACT3, HELB, BBS5, ZNF419, SCAND2P, LRIG2, MAPKAPK5, MPV17L, ZNF793, FAM227A, XPNPEP3, ENPP6, FUT1, ATXN3, PIAS2, GPR82, FNBP4, OPA3, EP400P1, RP4-701O16.5, ORAI2, CYP3A5,
HNRNPA1P54, TMEM192, FEM1A, DNASE1, NMNAT1, ZBTB25, CRYBB2P1, C5AR2, USP8, SCAI, N4BP2L2, ABHD18, LMNTD1, ZNF713, CATSPER2, SMIM8, HEMK1, HYKK, CCDC125, TYW5, ACBD7, SLC22A20P, HINFP, CSPG4P12, ZNF829,
SENP7, ENOSF1, CNR2, AFMID, NIBAN3, GK5, DPPA4, SLC25A16, ST8SIA5, PSPN, ZNF556, NANOG, ZFP14, SPRYD4, CYB5R5, SEC14L6, DHODH, MORN3, ZNF674, DLEU1, TCF23, DAPK2, CROCCP3, DRAXIN, ZNF8,
NKAPP1, TAS2R30, ACOT11, AC016712.1, AMDHD1, FAAP24, INTS6, ATP6AP1L, ZNF567, DEPDC4, RP5-1198O20.5, ASPA, RNF125, GIMAP1, ZNF519, ST3GAL2, GATD1, RSPH3, SETDB2, FTO, ZNF605, ZNF347, DPY19L3, ZNF789, AC156455.2,
GCNT3, RP11-124D2.7, INTU, ZNF37BP, GTPBP10, SMAD2, C2orf92, CA14, CLN5, ZNF250, IRGQ, CATSPERB, ZNF154, RP5-961K14.2, ZNF264, ZNF708, ASB3, ZNF766, ZNF665, TMEM116, SFI1, TBPL2, TRMT9B, NOPCHAP1, RILPL1,
ZNF385C, ZNF430, MDM4, LCA5L, NSRP1, OPRD1, ARL17B, TOGARAM2, CTD-2554C21.2, NAP1L6P, ZNF283, FRK, ALG14, GEMIN6, ASB11, AC026248.1, DCDC1, CNKSR3, BTBD7P1, TMEM236, WDPCP, TRIM56, ZNF268, ZDHHC24, RP11-429P3.2,
C15orf40, ZBTB8A, ODF2L, MCF2L2, FUT2, NPFFR1, SHPRH, CCDC30, PKD2L2, UNC80, ARL10, ZNF765, TMEM266, RP11-617J18.1, SLC36A2, SMIM31, FBLN7, PRKY, RP1-296G17.3, CTC-539A10.7, TUNAR, OR4F13P, SLC35A3, FCAR, TIMM23B,
AP4S1, TRIM52, KCNJ14, POLR2D, RP11-44F14.1, PCDHGA6, MYT1L, ZNF566, SLC16A10, MTCYBP14, POTEH, GOLGA2P5, PCBD2, ACSBG1, TMEM212, GSG1, ZNF100, THAP6, RPAP2, ZNF70, SLC26A8, MORC4, ZNF619, PLCXD1, SLC5A5,
MEIOC, TAS2R4, IZUMO1, DISC1, SULT1B1, KPNA5, AS3MT, TANGO2, FBXO40, INSL6, WTIP, ABRAXAS1, NRXN3, BMS1P1, NPHP3, RAD51D, ATP1A4, TAS2R43, HSCB, RSRP1, RP11-58E21.1, RP11-648O15.1, LAIR1, GDPGP1, RBM22P2,
ZNF439, SPIRE2, CACNA1A, FGF13, PEAK1, ZNF726, NPIPB4, SZT2, SLC13A4, IBA57, ZNF844, ZNF774, ZNF280D, ESRRAP2, SLC4A5, ZNF549, ZNF396, AL137860.1, ZNF320, RP11-252A24.2, KLRD1, CHST6, ZNF345, LRRC34, ORC2
